# studied

Organism: Homo sapiens
Source: Harmonizome dataset GeneRIF Biological Term Annotations
Set type: biological term
Association: gene-biological term associations from literature-supported statements describing functions of genes
Measurement: association by literature curation

Genes (1122):
ABCA1, ABCA4, ABCB1, ABCC2, ABCG2, ABO, ACE, ACE2, ACKR1, ACKR2, ACOX3, ACP1, ACR, ACTA1, ACVR1, ADA, ADAM12, ADAM17, ADAM8, ADAMTS13, ADAMTS9, ADAR, ADAT3, ADD1, ADH1B,
ADH1C, ADH4, ADIPOQ, ADM, ADORA2A, ADRB2, AFDN, AFM, AGER, AGT, AGTR1, AGTR2, AHR, AHSP, AICDA, AIF1, AK1, AKAP10, AKT1, ALB, ALDH1A1, ALDH2, ALDH3A2, ALL1, ALOX12,
ALOX15, ALOX5AP, ALS2, AMELX, ANG, ANGPT1, ANGPT2, ANK1, ANKH, ANKK1, ANKRD1, ANO5, ANXA2, APC, APEX1, APOA1, APOA5, APOB, APOBEC3G, APOC1, APOC2, APOC3, APOE, APOH, APP,
AQP1, AQP4, AQP9, AR, ARHGAP45, ARHGAP6, ARSA, ARSB, ASCL1, ASPRV1, ASS1, ATF1, ATG16L1, ATM, ATN1, ATP13A2, ATP1A2, ATP2A2, ATXN3, AURKA, AZF1, BACE1, BAD, BAG1, BAG3,
BAIAP2, BAK1, BBS2, BCHE, BCKDHA, BCKDHB, BCL2, BCL2L1, BCL6, BCYRN1, BDKRB2, BDNF, BECN1, BHLHE40, BIRC5, BLM, BLTP3B, BMP2, BMP2K, BMPR2, BRAF, BRCA1, BRCA2, BRK1, BSG,
BTK, BTRC, BUB1, C2, C4A, C4B, CA9, CACNA1A, CACNA1G, CACNA1S, CALB2, CALCA, CALCRL, CALD1, CANT1, CAPN10, CASP3, CASP6, CASR, CAT, CAV1, CAV2, CBL, CBS, CCK,
CCL11, CCL2, CCL21, CCL3, CCL3L1, CCL4, CCL5, CCNA1, CCNB1, CCND1, CCND3, CCR2, CCR5, CCR6, CCR7, CD109, CD14, CD163, CD200, CD200R1, CD209, CD247, CD274, CD28, CD2AP,
CD33, CD3G, CD4, CD44, CD55, CD80, CD84, CD86, CDA, CDC25C, CDC37, CDH1, CDH2, CDH5, CDK2, CDK4, CDK5, CDKAL1, CDKN1A, CDKN1B, CDKN2A, CDKN2B, CDX2, CEACAM3, CEACAM5,
CEBPA, CEBPB, CEBPD, CENPE, CER1, CERS4, CFB, CFH, CFI, CFTR, CGNL1, CHD5, CHEK1, CHGA, CHGB, CHI3L1, CHIC2, CHIT1, CHM, CHN2, CHRNA7, CHST6, CIITA, CISD2, CITED4,
CLDN1, CLDN16, CLDN2, CLDN3, CLDN4, CLDN5, CLDN7, CLOCK, CLSPN, CMA1, CMAHP, CNR2, COL18A1, COL1A1, COL1A2, COL2A1, COL9A2, COMP, COMT, COTL1, COX17, CPA2, CPB2, CPOX, CR2,
CREB1, CRHR1, CRP, CRTC1, CRYAA, CRYGS, CSF2, CSF3, CSNK2A1, CST3, CSTF2T, CTHRC1, CTLA4, CTNNB1, CTSD, CX3CR1, CXCL1, CXCL10, CXCL12, CXCL13, CXCL16, CXCL8, CXCR1, CXCR4, CYB561,
CYBA, CYGB, CYP11B2, CYP17A1, CYP19A1, CYP1A1, CYP1A2, CYP1B1, CYP21A2, CYP27A1, CYP2A6, CYP2C19, CYP2C8, CYP2C9, CYP2D6, CYP2E1, CYP2R1, CYP3A4, CYP3A5, CYP51A1, CYP8B1, DAPK1, DAZ1, DBH, DBT,
DCT, DDC, DEFB1, DEFB103B, DEFB4A, DHFR, DICER1, DIO2, DKK1, DLG5, DMD, DMPK, DNAAF4, DNAJB6, DNAJC3, DNM1, DNM3, DRD1, DRD2, DRD3, DRD4, DSG3, DTNBP1, E2F3, ECE1,
EDN1, EDNRA, EDNRB, EEF1A1, EEF2K, EFEMP2, EGF, EGFR, EIF2AK3, EIF4A1, EIF4B, EIF4E, EIF4H, ELN, ENG, ENPP1, ENPP7, EPCAM, EPHX1, EPM2A, EPO, EPS8, ERBB2, ERBB3, ERBB4,
ERCC2, ERCC6, EREG, ERVW-1, ESR1, ESR2, ESRRA, ETS1, EXT1, EYA2, F10, F11, F12, F2, F3, F5, F7, F8, FABP1, FABP4, FANCA, FAS, FASLG, FAT1, FCER2,
FCGR2A, FCN2, FECH, FGF1, FGF2, FGFR2, FGL2, FH, FHIT, FHL2, FIP1L1, FKBP1B, FKRP, FLG, FLT1, FLT3, FLT4, FLVCR1, FMO3, FMR1, FOLH1, FOXC1, FOXE1, FOXF1, FOXO1,
FRK, FRZB, FSHR, FTH1, FTO, FZD4, G6PC3, G6PD, GABRA4, GABRB3, GABRE, GABRG2, GABRQ, GAD1, GADD45A, GAPDHS, GATA1, GATA4, GBA1, GBA2, GC, GCG, GCK, GCKR, GCLC,
GCLM, GDF15, GDNF, GGH, GH1, GHR, GHRHR, GHRL, GJB1, GJB2, GJB6, GLB1, GLCCI1, GLO1, GNA12, GNAI2, GNB3, GOLM1, GP1BA, GP1BB, GPT, GPX1, GREM1, GRIN2A, GRN,
GSK3A, GSK3B, GSN, GSTA2, GSTM1, GSTM3, GSTP1, GSTT1, GUCY1B1, HABP2, HAMP, HAVCR1, HBA1, HBA2, HBB, HBEGF, HDAC2, HDC, HDGF, HERC2, HEXD, HFE, HGF, HIF1A, HK1,
HLA-A, HLA-B, HLA-DPA1, HLA-DPB1, HLA-DQA1, HLA-DQB1, HLA-DRA, HLA-DRB1, HLA-G, HMBS, HMGA1, HMGA2, HMGB1, HMGCL, HMOX1, HNF1A, HNF1B, HOTAIR, HOXA10, HOXA5, HOXD3, HP, HPGDS, HRAS, HRG,
HRH3, HRK, HSD11B2, HSD17B2, HSD17B8, HSD3B2, HSF4, HSPA1A, HSPA1B, HSPA1L, HSPA4, HSPA5, HSPB1, HSPB2, HSPB8, HSPD1, HTR2A, HTR4, HTT, HYMAI, IAPP, ICAM1, ID1, IDH1, IDUA,
IER3, IFI30, IFNB1, IFNG, IFNGR1, IFNK, IFNL3, IFRD1, IGF1, IGF2BP2, IGF2BP3, IGHE, IL10, IL11, IL12B, IL13, IL17A, IL17F, IL18, IL1B, IL1RN, IL2, IL21, IL21R, IL23R,
IL27, IL2RA, IL2RB, IL3, IL33, IL33R, IL4, IL4R, IL5, IL6, IL6ST, IL7R, IL9, ILK, IMPG1, INHBA, INS, IRAK4, IRF1, IRF6, IRF8, IRGM, IRS1, ITGA2, ITGA4,
ITGA5, ITGAV, ITGB1, ITGB3, ITPKC, ITPR1, ITSN1, JAG1, JAK2, JAZF1, JUN, KARS1, KBTBD13, KCNA1, KCNB1, KCNE3, KCNH2, KCNH5, KCNJ1, KCNJ11, KCNJ2, KCNK2, KCNMA1, KCNQ1, KCNQ2,
KDR, KIF11, KIF1B, KIF7, KIR3DL1, KISS1, KISS1R, KIT, KLC1, KLF9, KLK11, KLK3, KLRK1, KPNA2, KRAS, KRIT1, KRT18, KRT5, KRT8, L2HGDH, LAMA3, LAMB3, LAMC2, LCN2, LCT,
LDHA, LDLR, LEF1, LEP, LEPR, LGALS13, LGALS3, LGALS3BP, LGALS9, LIF, LIFR, LIM2, LIPC, LIPH, LMNA, LMNB1, LOC344967, LOXL1, LPA, LRBA, LRRK2, LTA, LTF, LYZ, MACC1,
MAD2L1, MAF, MAML2, MAOA, MAP3K5, MAPK1, MAPK14, MAPK8, MAPT, MASP2, MBL2, MBTPS1, MC1R, MC2R, MC3R, MC4R, MCL1, MDM2, MECP2, MEFV, MET, MGMT, MICA, MICAL1, MIF,
MIOX, MIR124-1, MIR137, MIR138-1, MIR146A, MIR152, MIR203A, MIR21, MIR214, MIR221, MIR222, MIR34A, MIR34B, MIR34C, MIR375, MIR423, MIR499A, MITF, MKI67, MLH1, MLN, MMP1, MMP12, MMP2, MMP3,
MMP8, MMP9, MND1, MNDA, MORF4L2, MOV10L1, MPO, MRPS30, MSH2, MSH6, MSX1, MT-CO1, MT-ND1, MT-ND5, MT-ND6, MT1A, MT2A, MTHFD1, MTHFR, MTO1, MTOR, MTR, MUC1, MUC16, MUC2,
MUC5AC, MUC5B, MUM1, MUTYH, MVP, MX1, MYB, MYBL2, MYC, MYCN, MYH7, MYH9, MYLK, MYO1A, MYOC, MYOT, MYP3, NAB2, NANOG, NAT1, NAT2, NCF1, NECTIN1, NES, NEWENTRY,
NFATC4, NFKB1, NGB, NGF, NKX2-3, NLRP1, NME1, NOD2, NOS1, NOS2, NOS3, NOTCH1, NOTCH3, NOTCH4, NOXO1, NPHS2, NPM1, NPY, NPY1R, NQO1, NR1H3, NR2E3, NR3C1, NR4A2, NRG1,
NRG2, NRG3, NRG4, NRP1, NRP2, NRTN, NTF3, NTF4, NTRK2, NUTF2, OAS1, OCLN, OGG1, OPN4, OPRM1, ORM1, ORM2, OSBPL3, OSTM1, OTC, OXTR, P2RX5, P2RX7, PAH, PAPPA,
PARK7, PARP1, PAX4, PAX5, PAX6, PAX8, PAX9, PBRM1, PCNA, PCSK1, PCSK9, PDCD1, PDGFRA, PDPK1, PDYN, PFKFB4, PGR, PIK3CA, PIK3CG, PINK1, PIP4K2A, PITX3, PLA2G2A, PLAT, PLAU,
PLAUR, PLCD1, PLIN1, PLK1, PLN, PML, PMP22, PMS2, PNPLA3, PNPT1, POLB, POLG, POMT1, POMT2, PON1, PON2, PON3, POSTN, POU2AF1, POU2F2, POU5F1, PPARA, PPARD, PPARG, PPARGC1A,
PPFIA2, PPOX, PPP3R1, PPWD1, PRDM1, PRKAG2, PRKD1, PRKN, PRNP, PROK1, PROS1, PRSS1, PSAP, PSEN1, PSEN2, PSMD9, PTBP1, PTCH1, PTEN, PTGDR, PTGES, PTGS2, PTH, PTH1R, PTHLH,
PTPN11, PTPN13, PTPN2, PTPN22, PTPRC, PTPRR, PYGM, QSOX1, RAC1, RAD51, RAF1, RAMP2, RAPGEF1, RARA, RARB, RASGRP1, RASSF1, RB1, RBAK, RBMX, RELN, REN, RETN, RETNLB, RGS2,
RHD, RHO, RHOA, RNASET2, RNF31, RO60, ROCK1, ROR2, RPA1, RPS14, RRM2, RRM2B, RRP36, RTN4, RUNX2, RUNX3, S100A4, S1PR1, SAMHD1, SART3, SCARB1, SCFV, SCGB1A1, SCN1A, SCN2A,
SCN4A, SCN5A, SCUBE2, SDC2, SELE, SELENOS, SELL, SELP, SELPLG, SEM1, SEMA3A, SEPTIN4, SEPTIN5, SEPTIN8, SERPINA1, SERPINB3, SERPINE1, SETD7, SFN, SFRP1, SFRP4, SFTPB, SFTPC, SHH, SHOX,
SIGLEC7, SKP1, SKP2, SLC11A1, SLC12A1, SLC16A11, SLC19A1, SLC1A5, SLC22A3, SLC24A2, SLC25A13, SLC25A4, SLC26A9, SLC2A1, SLC2A3, SLC2A9, SLC30A8, SLC4A1, SLC6A2, SLC6A3, SLC6A4, SLC6A5, SLC7A5, SLCO1B1, SLCO1B3,
SLN, SMAD7, SMC1A, SMOC2, SMS, SNAP25, SNCA, SNRPN, SOCS1, SOCS2, SOCS3, SOCS6, SOD1, SOD2, SOD3, SON, SOST, SOX10, SP3, SPAST, SPATA22, SPECC1L, SPECC1L-ADORA2A, SPEG, SPINK1,
SPINK5, SPP1, SPTA1, SREBF1, SSB, SSTR2, SSTR4, SSTR5, STAT1, STAT3, STAT4, STAT6, STK11, STMN1, SULF2, SULT1A3, SUV39H1, SYK, SYN3, SYP, TAC1, TACR1, TACSTD2, TARDBP, TAS2R38,
TBP, TBXA2R, TCEAL4, TCF7, TCF7L2, TCIRG1, TCN1, TERT, TET2, TF, TFAP4, TFCP2, TFPI, TFRC, TGFB1, TGFBI, TGM2, THBS1, TIMP1, TIMP2, TK2, TLE1, TLR1, TLR2, TLR3,
TLR4, TLR5, TLR6, TLR7, TLR9, TMC1, TNC, TNF, TNFRSF11B, TNFSF10, TNFSF11, TNFSF12, TNFSF14, TNFSF18, TNNC1, TOMM40, TOP2A, TOR1A, TP53, TP53BP1, TP63, TP73, TPH1, TPH2, TPM1,
TPMT, TPP2, TPT1, TRD, TREM1, TRMU, TRPC6, TSG101, TSHR, TTR, TWIST1, TXN, TYK2, UGT1A1, UGT1A6, UMOD, VASP, VCAM1, VDR, VEGFA, VHL, VIM, VKORC1, VSX1, VTA1,
VWF, WDFY4, WFS1, WNT2, WNT3, WRAP53, WT1, WWOX, WWTR1, XAGE1B, XBP1, XDH, XPO1, XRCC1, XRCC2, XRCC3, XRCC5, YTHDC1, ZACN, ZBTB16, ZIC3, ZNF438
